stress fiber assembly
Homo sapiens, Harmonizome dataset GO Biological Process Annotations

The aggregation, arrangement and bonding together of a set of components to form a stress fiber. A stress fiber is a contractile actin filament bundle that consists of short actin filaments with alternating polarity. (Gene Ontology, GO_0043149)

Link: http://amigo.geneontology.org/amigo/term/GO:0043149
Set type: biological process
Association: gene-biological process associations from curated gene annotations
Measurement: association by literature curation

Genes (13):
ARRB1 CUL3 ITGB1 ITGB5 KCTD13 PDCD10 PHACTR1 PTK2B SORBS1 SRC SRF TNFAIP1 ZYX
